# positive regulation of endothelial cell migration (GO:0010595)

Organism: Homo sapiens
Source: miEAA, GO Annotations mature

microRNAs (6):
hsa-miR-1908-5p, hsa-miR-199a-3p, hsa-miR-199a-5p, hsa-miR-199b-3p, hsa-miR-21-3p, hsa-miR-29a-3p
